gga-miR-1750
Gallus gallus, miRDB v6.0

Method: targets predicted by MirTarget, scored from 50 to 100; a score above 80 is most likely real

Predicted targets, score 80 to 90 (8):
ATXN7 CCDC3 FXYD6 IGF2R KIAA1549 LOC427240 RECK SLC41A2

Predicted targets, score 90 to 100 (6):
AAK1, FLCN, HDAC4, LPCAT2, SLC25A37, URM1

Transcript models since retired from RefSeq, score 80 or more (14):
- XM_015286035
- XM_015294379
- XM_015297336
- XM_414415
- XM_015296480
- XM_015289096
- XM_015289091
- XM_015289090
- XM_015297337
- XM_015293293
- XM_015289088
- XM_015275926
- XM_015289089
- XM_015289087
